Organism: Sus scrofa
Source: Gene Ontology annotations
Aspect: biological process
Evidence codes: IEA electronic annotation

Genes annotated directly (2):
- BMP6 (bone morphogenetic protein 6): involved in, IEA
- VEGFA (vascular endothelial growth factor A): involved in, IEA

GO term: negative regulation of adherens junction organization
Any process that stops, prevents or reduces the frequency, rate or extent of adherens junction organization.
Identifier: GO:1903392
Synonyms: down regulation of adherens junction assembly and maintenance; down regulation of adherens junction organisation; down regulation of adherens junction organization; down-regulation of adherens junction assembly and maintenance; down-regulation of adherens junction organisation; down-regulation of adherens junction organization
Parent terms: is a negative regulation of cellular component organization; is a regulation of adherens junction organization
Regulates: negatively regulates adherens junction organization
